Disease: anterior segment dysgenesis 8
Species: Homo sapiens
Database: Alliance of Genome Resources disease annotations
Description: An anterior segment dysgenesis that has material basis in homozygous or compound heterozygous mutation in the CPAMD8 gene on chromosome 19p13.
Identifier: DOID:0080613
Synonyms: ASGD8
Parent terms: is a autosomal recessive disease; is a anterior segment dysgenesis
Evidence codes: IAGP association of genotype and phenotype

Associated genes (1):
- CPAMD8 (C3 and PZP like alpha-2-macroglobulin domain containing 8): implicated, IAGP
